Organism: Homo sapiens
Source: miEAA, GO Annotations indirect mature

microRNAs (92):
- hsa-let-7e-5p
- hsa-miR-10b-5p
- hsa-miR-1207-5p
- hsa-miR-1245b-5p
- hsa-miR-1249-5p
- hsa-miR-128-1-5p
- hsa-miR-128-2-5p
- hsa-miR-1296-3p
- hsa-miR-149-3p
- hsa-miR-15a-5p
- hsa-miR-15b-5p
- hsa-miR-16-5p
- hsa-miR-181a-5p
- hsa-miR-181b-5p
- hsa-miR-181c-5p
- hsa-miR-181d-5p
- hsa-miR-1827
- hsa-miR-184
- hsa-miR-1909-3p
- hsa-miR-194-3p
- hsa-miR-195-5p
- hsa-miR-223-3p
- hsa-miR-2276-5p
- hsa-miR-24-1-5p
- hsa-miR-24-2-5p
- hsa-miR-27a-3p
- hsa-miR-27b-3p
- hsa-miR-30b-5p
- hsa-miR-3127-3p
- hsa-miR-3131
- hsa-miR-3142
- hsa-miR-329-3p
- hsa-miR-330-3p
- hsa-miR-361-3p
- hsa-miR-362-3p
- hsa-miR-3688-3p
- hsa-miR-3921
- hsa-miR-3925-5p
- hsa-miR-3939
- hsa-miR-3943
- hsa-miR-424-5p
- hsa-miR-4251
- hsa-miR-4283
- hsa-miR-4297
- hsa-miR-4323
- hsa-miR-4329
- hsa-miR-4436a
- hsa-miR-451b
- hsa-miR-4653-5p
- hsa-miR-4700-3p
- hsa-miR-4728-5p
- hsa-miR-4763-3p
- hsa-miR-484
- hsa-miR-497-5p
- hsa-miR-5000-3p
- hsa-miR-5001-3p
- hsa-miR-5093
- hsa-miR-542-5p
- hsa-miR-5581-5p
- hsa-miR-5699-5p
- hsa-miR-611
- hsa-miR-6512-3p
- hsa-miR-656-3p
- hsa-miR-6720-5p
- hsa-miR-6721-5p
- hsa-miR-6722-3p
- hsa-miR-6734-3p
- hsa-miR-6742-5p
- hsa-miR-6756-3p
- hsa-miR-6757-5p
- hsa-miR-6761-5p
- hsa-miR-6777-5p
- hsa-miR-6778-3p
- hsa-miR-6785-5p
- hsa-miR-6791-3p
- hsa-miR-6797-5p
- hsa-miR-6808-5p
- hsa-miR-6829-3p
- hsa-miR-6836-3p
- hsa-miR-6838-5p
- hsa-miR-6849-3p
- hsa-miR-6856-3p
- hsa-miR-6877-5p
- hsa-miR-6883-5p
- hsa-miR-6889-5p
- hsa-miR-6893-5p
- hsa-miR-7112-5p
- hsa-miR-766-3p
- hsa-miR-7856-5p
- hsa-miR-8485
- hsa-miR-92a-3p
- hsa-miR-940

microRNA set: histone methylation (GO:0016571)
